G2E3 (Homo sapiens): relations recorded in MSigDB transcription factor motif sets

G2E3 has its expression controlled by FOXM1; FOXO4; LEF1; MEIS1; POU3F1; SOX5; SOX9.